# Mitotic spindle microtubule

Organism: Homo sapiens
Source: Enrichr library Jensen COMPARTMENTS
Set type: proteins located in a subcellular compartment
Resource: http://compartments.jensenlab.org/

Genes (37):
ADGRL3, BUB1B, CASP7, CCNB1, CDC20, CDC25B, CDC34, CDK1, CENPE, CENPH, CEP135, CETN3, CKAP5, CNTLN, DSN1, ESPL1, FYN, HMMR, KIF11, KIF2C, MAP2K1, MAP4, MAPRE3, MIS12, NDC80,
NUF2, NUP62, PSMC6, RAD52, SPC24, SRRT, TACC3, TNXB, TPX2, XPO1, YES1, ZCCHC7
